# epiphyseal stippling

Organism: Homo sapiens
Source: Harmonizome dataset HPO Gene-Disease Associations
Set type: phenotype
Association: gene-phenotype associations by mapping disease genes to disease phenotypes
Measurement: association by data aggregation

The presence of abnormal punctate (speckled, dot-like) calcifications in one or more epiphyses (FMA:24012). (Human Phenotype Ontology, HP_0010655)

Genes (27):
AGPS, ARSL, DDR2, DHCR7, EBP, GGCX, GUSB, LBR, MGP, NEU1, NSDHL, PEX1, PEX10, PEX11B, PEX12, PEX13, PEX14, PEX16, PEX19, PEX2, PEX26, PEX3, PEX5, PEX6, PEX7,
PRKAR1A, THRB

Link: http://compbio.charite.de/hpoweb/showterm?id=HP:0010655
